# hypoplastic pubic bone

Organism: Homo sapiens
Source: Harmonizome dataset HPO Gene-Disease Associations
Set type: phenotype
Association: gene-phenotype associations by mapping disease genes to disease phenotypes
Measurement: association by data aggregation

Underdevelopment of the pubis, which together with the ilium and the ischium, is one of the three bones that make up the hip bone. (Human Phenotype Ontology, HP_0003173)

Genes (7):
ABCC9, COL11A2, COL2A1, INPPL1, KAT6B, MATN3, TBX15

Link: http://compbio.charite.de/hpoweb/showterm?id=HP:0003173
